# GO0030676 rac guanyl nucleotide exchange factor activity

Organism: Mus musculus
Source: miEAA, miRWalk GO mature

microRNAs (3):
mmu-miR-24-3p, mmu-miR-297a-5p, mmu-let-7b-5p
